# sperm flagellum

Organism: Macaca mulatta
Source: Gene Ontology annotations
Aspect: cellular component
Evidence codes: IBA biological aspect of ancestor; IEA electronic annotation; ISS sequence or structural similarity

A microtubule-based flagellum (or cilium) that is part of a sperm, a mature male germ cell that develops from a spermatid.

Genes annotated directly (6):
- CFAP20 (cilia and flagella associated protein 20): is active in, IBA; IEA
- CFAP45 (cilia and flagella associated protein 45): is active in, IEA; IBA | located in, IEA
- RSPH1 (radial spoke head component 1): located in, IEA | is active in, IBA
- SPACA9 (sperm acrosome associated 9): is active in, IEA; IBA
- TEKT3 (tektin 3): is active in, IBA; IEA | located in, ISS
- TTC29 (tetratricopeptide repeat domain 29): located in, IEA | is active in, IBA

Genes annotated directly: located in, IEA (62):
ADGB, AK1, AK2, AK8, AKAP3, ATP1A1, ATP1B1, ATP1B3, ATP2B4, BBOF1, CATSPER1, CCDC146, CCDC181, CCR6, CFAP221, CFAP58, CIMIP4, CLXN, CUL3, DCDC2C, DNAH10, DNAH2, DNAH3, DNAH6, DNAH7,
DNAH9, DNAI1, DNAI2, DNAJB13, DNALI1, DRC3, DRC5, DYNLT4, HVCN1, HYDIN, IFT27, IQUB, IRGC, KCNU1, KIF9, LRRC23, LRRC46, MNS1, MORN5, MROH2B, NME5, NME8, PRKACA, RSPH6A, RSPH9,
SLIRP, SPAG16, SPATA19, SPEF2, TACR1, TACR2, TEX55, TPPP2, TSSK4, USP26, WBP2NL, ZMYND12

Genes annotated directly: is active in, IBA | located in, IEA (13):
- ABHD2 (abhydrolase domain containing 2, acylglycerol lipase)
- C14H11orf42 (chromosome 14 C11orf42 homolog)
- CFAP61 (cilia and flagella associated protein 61)
- CFAP65 (cilia and flagella associated protein 65)
- CST11 (cystatin 11)
- DNAH1 (dynein axonemal heavy chain 1)
- DNHD1 (dynein heavy chain domain 1)
- LDHC (lactate dehydrogenase C)
- SAXO1 (stabilizer of axonemal microtubules 1)
- TCP11 (t-complex 11)
- TEKT5 (tektin 5)
- TTLL3 (tubulin tyrosine ligase like 3)
- TTLL8 (tubulin tyrosine ligase like 8)

Genes annotated directly: is active in, IEA (38):
- SPMIP9 (sperm microtubule inner protein 9)
- CFAP90 (cilia and flagella associated protein 90)
- TEKT2 (tektin 2)
- SELENOI (selenoprotein I)
- ODAD3 (outer dynein arm docking complex subunit 3)
- NME7 (NME/NM23 family member 7)
- EFCAB6 (EF-hand calcium binding domain 6)
- ENKUR (enkurin, TRPC channel interacting protein)
- CFAP161 (cilia and flagella associated protein 161)
- PIERCE2 (piercer of microtubule wall 2)
- PIERCE1 (piercer of microtubule wall 1)
- CFAP57 (cilia and flagella associated protein 57)
- RIBC2 (RIB43A domain with coiled-coils 2)
- TSSK6 (testis specific serine kinase 6)
- EFHC2 (EF-hand domain containing 2)
- CIMIP2C (ciliary microtubule inner protein 2C)
- CFAP68 (cilia and flagella associated protein 68)
- EFHB (EF-hand domain family member B)
- SPMIP11 (sperm microtubule inner protein 11)
- SPMIP6 (sperm microtubule inner protein 6)
- CFAP107 (cilia and flagella associated protein 107)
- CFAP276 (cilia and flagella associated protein 276)
- RIBC1 (RIB43A domain with coiled-coils 1)
- TSSK3 (testis specific serine kinase 3)
- SPMIP10 (sperm microtubule inner protein 10)
- DUSP21 (dual specificity phosphatase 21)
- SPMIP8 (sperm microtubule inner protein 8)
- SPAG8 (sperm associated antigen 8)
- CFAP77 (cilia and flagella associated protein 77)
- PMFBP1 (polyamine modulated factor 1 binding protein 1)
- AKAP4 (A-kinase anchoring protein 4)
- CFAP95 (cilia and flagella associated protein 95)
- SPINLW1 (epididymal peptidase inhibitor)
- TEKTIP1 (tektin bundle interacting protein 1)
- CIMIP2A (ciliary microtubule inner protein 2A)
- TUBA4A (tubulin alpha 4a)
- CFAP52 (cilia and flagella associated protein 52)
- CFAP210 (cilia and flagella associated protein 210)

Genes annotated directly: is active in, IBA (17):
- CIMAP1A (ciliary microtubule associated protein 1A)
- CIMAP1B (ciliary microtubule associated protein 1B)
- DNAH8 (dynein axonemal heavy chain 8)
- DRC4 (dynein regulatory complex subunit 4)
- DRC9 (dynein regulatory complex subunit 9)
- F6V1S9
- LOC718515 (stabilizer of axonemal microtubules 2)
- LYZL4 (lysozyme like 4)
- LYZL6 (lysozyme like 6)
- ODF1 (outer dense fiber of sperm tails 1)
- QRICH2 (glutamine rich 2)
- SPACA3 (sperm acrosome associated 3)
- SPACA5 (sperm acrosome associated 5)
- SPATA3 (spermatogenesis associated 3)
- STPG3 (sperm-tail PG-rich repeat containing 3)
- TEKT4 (tektin 4)
- TXNDC2 (thioredoxin domain containing 2)

Further genes annotated to more specific terms (63):
CD52, AK7, ATP1A4, TUBB, CALM3, TOMM20, IL4I1, CABYR, TMEM232, KIF2A, CCDC34, GK2, FSIP2, VPS13A, SEPTIN4, TUBB2B, SLC26A8, PACRG, CATSPERG, TUBB4A, SLC26A3, TUBB3, TSGA10, CATSPERZ, SPA17,
PFKM, TUBB1, CATSPERE, LOC702140, CETN1, UNC119B, CATSPER4, SPAG6, CABS1, WDR19, SQSTM1, EFCAB9, PTCHD3, PGK2, CATSPER3, NHERF1, SLC9B2, CETN2, SEPTIN7, DEFB1, DRC8, TBC1D21, CNBD2, TACR3, SEPTIN6,
IFT172, GABARAP, PSMA6, RHO, FSCB, CFAP69, SEPTIN12, RAP1A, ATG16L1, SPATA7, SEPTIN2, HYAL3, CCDC42

Identifier: GO:0036126
Synonyms: sperm cilium; sperm tail
Parent terms: is a 9+2 motile cilium
Child terms with annotated genes: outer dense fiber (4); sperm fibrous sheath (7); sperm midpiece (64); sperm annulus (9); sperm principal piece (51); sperm end piece (24)
